Organism: Danio rerio
Source: Gene Ontology annotations
Aspect: biological process
Evidence codes: ISS sequence or structural similarity

Genes annotated directly (2):
- dlx2a (distal-less homeobox 2a): involved in, ISS
- dlx1a (distal-less homeobox 1a): involved in, ISS

GO term: positive regulation of amacrine cell differentiation
Any process that activates or increases the frequency, rate or extent of amacrine cell differentiation.
Identifier: GO:1902871
Synonyms: positive regulation of amacrine neuron differentiation; up regulation of amacrine cell differentiation; up regulation of amacrine neuron differentiation; up-regulation of amacrine cell differentiation; up-regulation of amacrine neuron differentiation; upregulation of amacrine cell differentiation
Parent terms: is a positive regulation of neuron differentiation; is a regulation of amacrine cell differentiation
Regulates: positively regulates amacrine cell differentiation
